# FLI1 20887958 CHIPSEQ HPC7 MOUSE

Organism: Mus musculus (genes given as human orthologs)
Source: ChEA3, literature ChIP-seq library
Content: genes bound by the factor in one published ChIP-seq study

Putative targets (1711):
MTF2 SP140 DBT BACH1 YPEL3 ATF6B LPAR5 TMEM59 LTO1 ACOX2 PIN1 TNF PTGS2 ATR CD274 WDR5 TBCK SURF2 MAP3K7 FTH1 CPA6 RHOBTB1 NECTIN2 F8A1 TIMM10B
TRIM69 MAD2L1 PALLD DTX2 SLC6A6 MRPL27 NWD1 FMC1 DEDD FBXW11 SNX3 ARL8B WDR75 DNAJC5 NAXD FBXW2 UBXN4 SLC35F5 LY6G6F NKIRAS1 PSMD13 VPS45 ATRIP CPT2 DR1
GPR65 CLEC1A EVI2A RIOK2 RNU7-1 YIPF3 NSUN2 ARHGEF4 RBM12B HEMK2 NIP7 GCNT4 BYSL KMT5A PTMA NKTR RRP15 BAZ1B TMED2 GSTO2 ID3 NDUFB5 SASH3 IRAG2 THOC5
MRPS18A TDP1 LYPD4 PRRT2 RSPH1 PPP1R21 CENPU ABLIM2 PLA2G15 VMA22 CD151 CSNK2A1 TYW1 GEMIN6 SUGCT ARHGAP28 SFXN3 ANKRD16 VPS50 CDH24 RPL28 TRIM35 CAPZA2 AGPAT5 CEP95
CYTH4 HS1BP3 SLC4A1AP SLFN5 PKD2L2 SLC27A2 PHB2 TXNL4A ZZEF1 GPR107 DYNLT2B H3C6 ABHD3 UBE2F TNIK GLRX5 PSMB10 CSPP1 RTEL1 SFSWAP PSMD2 PPP6R1 EIF1AD SNORD15A MSH6
SYS1 TM9SF1 BANP UBB CLTA GDI2 IFNE PGGHG CASP2 H2BC6 TPM4 NUDT13 CIC TIFAB RIN3 NAGLU SLC22A8 OSBPL5 RAB5C PRDX1 FCRLB CIZ1 CDK11B MMD AURKAIP1
EIF3F SHC1 ZSCAN10 WDR43 EYA2 ANKRD9 PSMC2 PHETA2 GTSE1 ING4 SEC23IP ARHGEF17 RPL29 PRPF4 LBH SYPL1 LRRC61 LRRIQ3 CNR2 SCAMP3 KRT8 SNUPN GIN1 SH3GL1 CMTM6
NEAT1 CNRIP1 CASS4 DENND4B RPS21 CCR2 AKT1S1 OTUD5 CXXC5 GIMAP5 QTRT1 MIDN NUPR1 GRK6 ACOD1 RBPMS2 SF3B5 ITPA RWDD2B NEURL3 TAX1BP1 RAN RAB18 KIZ SPATA6
CERS4 UBL7 TIMM10 PAK1IP1 MRPL28 FRS2 EHD1 TFIP11 SP6 CAPRIN1 CTTNBP2NL ADAMTS13 DCTPP1 STOML1 ADCY7 ZBTB41 RAD9A MCEE PARP9 DNAJC11 ARID1B AHDC1 PSMD12 UTP3 PRAMEF8
CDNF S100A4 EML4 CEP83 POFUT2 E2F8 SEC14L1 UBE2Q1 MOB4 ARID3A MRPL33 SMG7 IPPK CXXC1 APOBEC2 ARHGAP15 SETX SLC25A10 UBA3 RAE1 TMED10 P2RY14 PTGDS SFT2D2 MCPH1
GPX4 ELOVL6 CFC1 NUFIP2 GLB1 GFER TUBD1 LPO IMPACT DOHH LZIC NSUN5 CCDC59 NR1H3 RIPOR1 TBL1XR1 H2BP2 UBA7 TREML1 PRF1 RPLP1 TMEM223 SLC1A4 KMT2B NCKAP1L
ST7L PCGF1 SHOC2 NAPG ARL11 RNF167 MYPOP RBBP5 DNAAF10 KLHDC3 TMEM185B SMARCA2 SLC35G3 DCAF6 AGK B4GALT7 RBM25 PLSCR1 SUPT4H1 RAB44 TMBIM4 SAP18 CCL4 PARP16 ILF2
GPX1 ANTKMT FILIP1 GP1BA DLG4 FUBP3 PAICS SNX17 SLC52A1 GON4L CMTM3 CCDC87 GCC2 STXBP2 BOLA1 PRPF6 MIR345 ARPC5 TSLIG1 YTHDC1 PLAUR TNS1 SGIP1 ARPC2 GGT5
LRP8 CUL4A ACKR4 CAMKK2 TWF2 MRPS18C AIP FKBPL ADAMTS10 SLC6A12 SLC66A2 SLC35E2A MRPL24 P2RX7 TPRKB MYL12B AGBL5 PNN SLC43A2 PFDN5 GPR84 MRPL44 USP39 DDX5 COX20
TMEM43 VPS72 ADD3 RAD1 GRAMD1A RPL18 NAA50 PRKCSH HES6 METTL17 RPL38 STX16 RIMBP3 KIFAP3 BBS10 ZFC3H1 CSF2RA RDH10 PRPF19 ZPBP2 NUP155 PDE10A ZYX GORAB HNRNPUL2
DGCR6 PPP1CA RPL37A FBXL2 IER3IP1 MYO19 SREBF2 ARHGEF2 USP40 NUCLEOLIN CD48 TMEM184A SNX11 MYOM1 DDX55 MTCH2 TMEM154 VPS52 PPP2R1A INSIG1 DESI2 UBE2T CBX3 UNC13A PRKAR1A
SELENOK PHYH NGDN CRTC2 RAB1A CASK STK35 DBNL ISL2 AP3M1 CMTM7 EEF1B2 LRRFIP1 ADCK5 ZRSR2P1 MRPS31 TGS1 PDSS1 XPO5 WNT6 IL3RA ADAM1B AOX1 SLAMF1 SERPINB12
TGFBR1 NLK NOL10 WBP2 KCNU1 MAN1B1 NEMP1 SLC18A2 TMBIM6 CSTF1 SEC23B CALR CCT8 RCN3 PIK3C3 NOL8 SSRP1 MYL6B SH3BP1 TMEM38A TRMT10A CCPG1 ANKHD1 WWC1 MPO
RGS14 SSR4 MTMR6 UBE2L6 DYNC1LI1 PRMT9 MRI1 CCDC28B ACBD6 ACBD7 FAHD1 DERA ERCC1 PRKDC IFIT2 SASS6 DEF6 CUX1 PIP4P2 POMP MYL11 ARPC3 CDC16 CHURC1 YIPF4
JAG2 ATP6V1F SFPQ ARB2A TRIM16 HCFC1R1 MIR146B OSCAR MCTS2 TMEM41A PATL2 RAD51 PER3 AKR1B10 TSPYL1 GPX2 ADAT2 SLC43A3 TXNDC12 DCLRE1C THUMPD3 TMEM219 PDSS2 RRM1 ITGAL
GALE SIK3 VAV1 SERINC5 AUP1 TMEM176B ABCG8 TBC1D22B CLEC16A EGLN2 IL18RAP CSTF2T STK40 ACO2 TUT1 IPCEF1 CASP8 NFIB NUP214 SF3A2 TPP2 USP18 ATIC SNORD87 DCPS
SKIC3 H3C1 TXNL4B MYO1H XCR1 PODNL1 LUC7L ABHD13 SULT6B1 RMDN1 SAA3P IMP3 LYSMD1 STARD3 PSMD1 USP11 GATB CELSR2 HACD2 HSBP1 HPS1 KDM5C SCAP TSLIG3B SREK1IP1
OCRL TBP CMBL ITGA4 MRPL16 ANKMY2 ADCK2 KDM5A KIFC2 MSN CBR4 ZC3H7A PTPN22 TNKS2 TUBB6 NOL12 TMEM86A CD180 TAF5 DNTTIP2 H2BC12 MUC1 HSPB9 RTTN OXNAD1
STK16 U2AF1L4 MBD2 GAS2L3 KAT8 WDR5B FKBP8 CUL7 EXOC8 SIT1 TKT WDR46 TMC8 APOBR PRRG2 IRF1 ENPP5 PCSK4 PAN3 IL12A CCDC142 WDR11 LYL1 CTDSPL AP2M1
NCEH1 FDXACB1 GPSM3 OASL TSSC4 KLHDC10 SMN1 SACK1F NCAPD2 SLC33A2 ICMT ERCC5 PIM3 KPNA1 PRPF31 CHST11 PKIG PAIP1 DNAJB2 NFKBIL1 PFDN2 HCFC2 ODF4 SSB NUB1
EIF4A2 INTS4 MLLT11 UFSP1 SNORD43 P2RY13 GINS3 CISD3 EMILIN1 ALOX5AP FANCL SMG1 RFX7 ITGB2 EDC4 FLOT1 BIVM TCP11L2 MEF2D RAF1 ADD1 CNNM3 ELMO1 SCARNA2 PTPA
TTLL1 CSRP1 PRSS16 MKS1 NAA80 LRRC47 PUF60 PPM1M PIK3IP1 MIER2 RIC8B PPA2 TMCO6 RPL31 ACBD5 H4C3 RPL5 RNASEL NDUFV2 ZKSCAN1 HRH2 DROSHA OIT3 MTRF1L SLC15A3
SAPCD1 F10 ZFP1 ZCCHC7 DALRD3 UFD1 TMEM161B ASIC4 MRPL52 EFCAB7 TOR1B MED4 NSL1 MYLIP CDT1 PCDHGC4 F2RL2 PAIP2 GTPBP3 CDHR4 WDR24 ZBTB37 ATF6 MYL4 BTNL2
RIOK1 HERC2 MCL1 OPTC KLK8 AMACR COPG1 BLVRB HCLS1 PPIF XRN2 CREB1 PTP4A2 OXR1 CDK10 METTL8 PIH1D2 ITPKB TMEM39A MRPL1 RPL36 MTIF2 SLC25A41 ABCA5 FAM168A
MRPL21 MIR423 ETFB WIPI2 RPL6 FAM53C TICAM1 WDR48 PTPN7 TAF13 QRSL1 SLC9D1 IRAK3 NBR1 POMT2 TNNT1 PPIL4 NIFK CENPO DPEP2 STX1B OSGEPL1 ZBTB3 TGM2 LPCAT2
ALG8 TMEM208 STK4 DPM2 TUBB4A SNORD49B AHI1 MRPL34 KIFC1 RFC3 GFM2 GDAP2 EDEM3 TMEM33 ZWINT KRCC1 RPL8 ARMC7 KLHL22 SIKE1 MORC3 UCP2 TMEM167A PNKP GET1
SYCN PRKD2 ABRAXAS2 CLIP2 CHCHD5 PKM ALOX12 CREB3 DUSP6 SMUG1 PTBP1 UFSP2 ATG16L1 BLOC1S6 DBP EZH1 WDR36 RDH13 ARID3C MIR142 THADA SERBP1 CCNDBP1 TMEM176A HAVCR2
RPP14 GPATCH4 NLRP3 DRG2 GPBP1L1 SPRED2 TIPARP MPC2 ZNRD2 TMUB2 ADAM1A MAPK1 RAB6A PHB1 NPRL2 SNORD32A LDHA CENPA SRSF1 DRC8 ARID3B MNT CAMTA2 KLRK1 LSM1
TUBB2A ARFGAP2 YJU2B NME7 CHMP1A EEF1G AHSA1 CASP3 CRLF2 MS4A15 ANKRD24 FAM32A RPS19 KBTBD4 BTBD9 GPSM1 SLC25A51 DTWD1 FAM53B MAGIX MFF GTF2E2 TMEM164 PYROXD1 DYNLT4
DDX46 SIGLEC5 TOMM22 TMEM106B RPL21 TBC1D10C LRP10 HEATR1 ALDH9A1 ZFP3 DUSP19 H2BC8 PEX11B PSMA6 SSR2 OCLN PCIF1 GOLGA3 PTGR3 ERCC3 FBXO22 TMEM129 UNC50 GPAA1 FUCA1
ARHGAP1 AP1G2 ASB1 DDX42 ABHD4 TMX3 SLC29A1 H1-2 TMEM14A PRKCE CPSF3 RAB3GAP2 STK11IP TSSK6 AP4E1 CCDC163 ARMC9 CCDC126 PYROXD2 ZFPM1 ELAC2 STAT5A KRR1 ATP1A3 ANKRD36
RPL10A NSFL1C KIN PLOD3 SLC9A8 ENY2 GTF2H3 ARPC4 NKG7 SLC25A20 TNNI3 RNF121 PPP1R16B EXTL2 SERPINB2 DBI MYO1C DHRS7B OTUD4 EVPL EAF1 RNU11 SLC25A16 SNIP1 RNASEK
CCND3 NAA35 RPTOR LY96 APBB3 UBR4 MICAL1 RPS27 FBXO10 TMEM203 WRNIP1 E2F4 ACTB UBE2J2 TYW2 ASCL3 ANKRD54 RPS6KL1 PNISR RNF41 SF3B4 OGT TRMT112 VMP1 DYNLT2
SMCR8 RPL19 YIF1B NCF4 LRRC41 KIF9 VPS16 SLC9A1 TSPAN32 BCL10 TRAPPC1 MGAT4B RHOH EPHB2 OBSCN HARS2 DPH7 SERPINI1 FAM76B STIP1 NUDT5 APOE TNFRSF1B FARSA DLEC1
SLC34A3 SPNS1 SPG7 ORAI2 DEPDC1B BRMS1L ZNHIT6 B9D2 SUPT3H NAT14 CHD1 PACC1 RAMP2 IFNAR1 AS3MT ANO8 MRPL12 NUFIP1 CXCL2 USP37 ICAM5 ZBTB7A POLR1G DMWD RASGRP4
FASTKD2 CRAMP1 TMPRSS9 DHPS SCAMP5 KLHDC2 SCYL3 HM13 OGDH H4C16 NOM1 FCF1 GBA1 CD84 TATDN2 INTS12 RSL24D1 MED20 STAT6 S100A10 CELA1 SCUBE1 TM9SF4 TNFRSF11B RNASE4
BCL7B GRPEL1 MAGOH AKAP8L SHPRH ZFAND3 B3GALNT2 PTS DUS3L ZNF512B AFMID TXNIP THAP12 GIMAP1 BEST1 XIAP CNOT8 PPP1R10 NMB MGA CD52 PDCL3 CHORDC1 MCM3AP SLC26A11
KLC4 FXYD5 CNST TAP2 PARVG TMEM123 TNFRSF12A NFKBID LILRB4 HDDC2 CYP27A1 PEF1 RPL41 ARRB2 CCT3 D2HGDH TUBA8 OGFR ADGRE4P CSF2RB IFT88 CCDC93 TUSC3 DPP8 CFLAR
SUMF2 GALT TMEM88 IRGQ CSNK2B ZRANB2 FANCI SLC35B2 CTSE CCNC PLD4 MIR202 SCAMP4 RAPGEF6 LIPT2 SLAMF7 PSMB3 PCMTD2 ATF4 POP5 NDUFB3 BFAR UBE2M ANKRD44 H1-4
VPS4A OSBPL7 ING1 SCAF1 MTMR4 B4GALT5 CSF3R TRIM8 STIM2 HSD3B7 ZEB2 UROS GBX2 ANKRD13C PTGS1 MEA1 CIAO3 GFI1B DVL2 BCO2 PTTG1IP SLC25A5 SMIM11 SCO1 PATZ1
ZNF235 ARHGAP45 RACK1 INPP5D COMMD5 CCDC32 JAGN1 GPN2 ELK1 FOXN2 FGFR1OP2 ENTREP3 COPS8 MOCS3 CEP192 RCOR1 FNBP4 SLC68A1 ASTL WDFY2 YTHDF3 ATP13A1 ICAM1 NT5DC3 SSH2
PIGC ZBTB9 RAB26 BCL2L13 SEC24C ANKRA2 CMTM8 NOLC1 ATP2A3 CAPN5 CIAO2A BIN3 DYNC1I2 CALU TRPV2 POLD4 ZBTB24 GP9 ZMYM6 ETFRF1 TAGLN2 TBC1D10B CDKN1A NOSIP RPS10
EIF2S1 CALHM2 CXXC4 SSC4D CABP1 PPAN FBXO36 PLCG1 ATP6V1G2 UBE2D3 PPP4R3B RARA ORMDL1 TCTN2 HDAC9 HTR2A ABL1 PUM2 RAB11FIP3 PLK4 TARS2 PSAT1 NPTN GRK4 PHF23
FAM111A POP7 MUC13 LYN FBXL4 MRPL38 YJU2 RSBN1 RALGAPA1 POLQ RPL37 NCF2 ERLIN2 TTF1 LPP WDR76 WASF2 PIK3R4 SCML4 EXOSC4 MRPL30 CARF USP48 GNPAT P2RX1
CXCR2 IFT38 ISCU KCTD20 GFM1 CD74 PLSCR2 TNK1 PISD IGFBP4 HHEX SLC35B4 VDAC1 ACTN4 ACTN1 NDUFS2 S100A6 AP2B1 NRDC CCNT2 FAM120B CERT1 SENP7 S1PR4 EPN1
LAPTM4A ARID5A PCNP VAV3 SUGT1 FASTKD4 TAL1 ATG2A EXD2 ANAPC13 EGR2 TLR4 RABIF IFT56 AP1M1 THOP1 RNF20 URGCP SLC25A38 EIF3J NOP58 SLC36A2 NUBP2 MYNN COPA
CNOT9 RPL27 LHX5 COQ3 PTDSS1 MRPL58 PIGM OSBPL3 DCLRE1A DNTT AIM2 NUP50 NADK PCNA DNAAF1 COASY THAP6 TOGARAM1 INTS9 BCAT2 KLRD1 PITPNB FNDC4 LYRM2 GAS5
TARBP2 AP4M1 B3GAT3 GALK2 IMPDH2 ARHGEF3 TNFRSF13B SNORD35B FADS2 RAB4A NGRN GIMAP6 BTRC CTDNEP1 AP2A2 SDF2 MRPS35 FYN SCRN3 CLEC12B THOC1 MAPK8 SLC1A7 TTC1 NFKB2
AXL PLEKHA4 MCFD2 ZNRF4 SUCNR1 CYB5R4 PTAFR SH2D3C RBP2 TRIM26 CCDC63 WDR55 XKR7 LPIN2 MYO1F DNAJC17 LAPTM5 MLX ANGEL2 PDCD7 SRFBP1 RAB29 FEM1A TAOK3 MTOR
SLC14A2 ACP2 ORC1 SLC17A4 PSMA2 TNNI2 TOP3B EIF4EBP1 UBN2 GAB2 ZFYVE9 MINK1 R3HDM1 TNIP3 DAZAP1 PAF1 PHF12 MIR23A ICA1 USP28 XPO1 TREML2 MON1B ATP13A2 GTF2H4
HNRNPF CLIC1 TMEM198 AP1G1 TUBA4A SLC18A1 SIRPA PHC2 NAA38 ARL6IP1 CAPN10 GNL2 DAPK3 GGNBP1 BCS1L HGSNAT TRMT10B MOCS1 COMMD7 CYB561A3 CHAF1A PARS2 PKDCC ZFP28 UBXN1
PPP1R14B PRR13 SCAF8 ARHGAP30 RASGRP2 RANBP2 TIMM8B BTG4 PICALM USP8 RAVER1 NEK4 C1D CIAO2B TONSL TRIM11 CRIPT TMEM135 IGSF8 GPATCH2 SNORD73B PTEN AACS SRP9 GBP4
IFNGR2 TMSB4X NR1H4 CFAP70 NOMO1 ORMDL3 DNAI4 PF4 SSBP1 GPR183 KLF2 ISG20 UBAP2 MTA3 RELT PRTN3 DNAJA1 CFL1 SNRPG SDCCAG8 HARBI1 CDC42SE1 SLC41A3 SNRPD1 H2AC13
MPZ SLC44A3 MAP2K2 MYG1 USPL1 NAGK MGST2 SNORA24 MIR7-2 SLC37A2 PON2 RUVBL1 IER2 TES POLR3B DCP1A NFKBIE CCR10 CCT7 PPDPF USF1 H4C9 TXNDC2 CCDC12 GABPA
URM1 TMEM121 CHMP5 CISH TYMP F2RL3 TOMM6 PLXNB3 NCAPD3 CCDC9 CHPF2 SLC31A1 TSC22D4 GRM6 ITPR3 SLC27A3 SERTAD1 GMFG AP3S1 DENND2D RBM33 CMAS FKBP1A TIMM17B GYS1
SLC37A4 ARRDC5 TM6SF1 JUN HIGD1A CENPL FBXO28 TRMT1 CILK1 BAG6 CDK15 QARS TLCD4 TRIP10 CREG1 SMAD5 SUGP2 ZSCAN12 TSPAN4 SNRPC ARL9 MAPK14 ZFP62 OGFOD1 PI4K2A
EIF2AK3 TMSB10 ADGRG1 RAB2A TAB1 GANC ITPRIPL1 SF3A3 NDUFA6 SPSB4 ZNF638 PHKG2 SRSF5 ADCY6 TPD52L2 RNASE6 COX5B DCLRE1B CD244 OCIAD1 PFN1 CLN5 CXCR3 H1-3 SRP19
RCN2 GALR3 BAX UBAC2 RAB23 ATP13A3 CDCP2 SERPINE1 MOSPD3 LSM2 SLC23A2 EBI3 DNAJA3 NDUFB6 EGFL7 UQCRC1 MYD88 RHOQ NBN ATP5F1D ACAD11 PPID RNF180 RPS14 RNF4
GNAI2 DDIT3 DNAJB12 RIOK3 NOD1 TNFRSF21 RPS9 CCT4 TNFSF14 SLAMF9 CANX IER3 HMG20A BIRC6 DDI1 ANAPC7 PSD4 NDUFA7 CITED2 PAFAH2 ITM2C GAL3ST4 CLEC9A CCDC50 DARS2
EMP1 PDCD11 HIGD2A BTBD19 ITPRID2 LRRC45 XRCC5 PI16 CLPP TIPE2 C2CD3 GLRX2 THTPA PTPRN MAP3K2 CASP7 NDUFS7 AMZ2 STK25 DDX11 UBE2R2 TAC4 H4C8 SNX30 RXRB
IFIH1 ARF1 SOX5 SH3BP5L BBS9 SNHG3 MDN1 TANK ADGRE5 HCST ATP6V0A1 ADAMTS6 POGZ PLEK PTGR2 MRPS34 TECR PEX6 NOS3 TTC32 ARRB1 ALDH8A1 WDR18 TUT7 RNF166
GPATCH3 IRF4 MAP4K1 MIR182 RAB25 RNF8 COPS7B COA4 ALG11 DNM2 ZKSCAN5 CKS2 PLEKHB2 GRAP AKAP13 TCP1 SNRNP200 UCHL5 ESRP2 BMP8A TBC1D30 EIF2B5 PSMG4 RAB43 HPS5
LSM4 STX1A MATN1 PPP1R9B CENPN RRAGA DCTN5 PGAM2 DNTTIP1 SPAG1 MAPK12 KCTD1 ZBTB8A RPA2 UNK NDUFA10 BABAM2 PPM1G MMUT SRSF4 MIR762 GBX1 NKAP CDCA3 LAPTM4B
LPXN FAM167B NT5C2 CLEC5A MXRA8 POMT1 H1-5 H2BC4 RPL4 RBM45 MRPS10
